# ADL

Organism: Caenorhabditis elegans
Source: WormBase anatomy annotations
Further genes annotated only to more specific terms: 446

Neuron class of two neurons that have dual ciliated endings in the amphid sensillum; the endings are in the amphid channel, which is open to the outside.

Genes expressed here (2):
- B0222.1 (CX domain-containing protein): enriched, WBPaper00061340; WBPaper00061651
- C50F4.6 (Cold-shock protein): enriched, WBPaper00061340; WBPaper00061651

Genes expressed here: enriched, WBPaper00061340 (298):
rif-1.1, inx-2, hasp-1, C03D6.9, mdf-2, acs-4, C08F8.15, rgs-11, sptf-1, mix-1, T28C6.10, fbxb-10, mcm-4, zeel-1, fbxb-41, F26F4.8, K03H1.7, fbxb-100, lron-11, F14B6.3, pup-2, zip-8, hsp-16.41, mcm-7, mcm-6,
C39B5.2, fbxl-2, atg-10, rba-1, fbxc-36, ceh-43, gfi-3, tofu-6, cya-1, fbxb-71, spdl-1, sdz-14, fzy-1, K12H6.6, mcm-3, ins-2, his-32, rsa-2, cec-8, set-1, cyd-1, F48E3.6, pola-1, C08F1.6, ngn-1,
nhr-67, fbxb-51, clec-196, F22E5.20, ndc-80, fbxc-18, unc-61, T04D1.2, zyg-9, ZK930.6, nop-1, Y47G6A.31, cyb-3, clec-12, pcmd-1, tir-1, gem-4, mom-5, F45D11.5, droe-4, fbxb-70, duxl-1, cnt-2, Y106G6H.16, fbxb-36,
fbxb-62, kbp-2, ceh-37, capg-2, trt-1, sas-5, mis-12, fbxb-102, pold-2, fbxb-104, aspm-1, his-24, Y45G5AM.7, hmg-1.1, T02G6.5, F57G9.3, C24H12.1, bub-1, smc-4, jmjd-3.2, rol-8, srt-28, F45C12.17, dsl-1, fbxb-67,
sws-1, fbxc-14, W04A8.1, T27F6.1, lin-53, F49B2.9, C36B1.14, C43D7.8, cdl-1, fbxc-25, rga-4, cyb-1, F33E2.5, K07A1.15, mcm-5, C09G4.4, cks-1, ctf-18, crn-1, rpa-1, ces-1, F44E5.5, zip-7, fbxb-78, T27A1.2,
fbxc-29, col-111, skpt-1, chaf-1, fbxb-40, bra-1, Y17G9B.2, lin-35, F53H1.4, fbxb-65, fbxb-18, C40A11.4, olrn-1, F58D2.3, F21D9.11, fbxb-19, rnr-2, clc-24, Y45G5AM.5, rnr-1, C41D11.9, fbxb-35, fbxb-75, hil-3, air-2,
mel-28, Y82E9BR.17, R04A9.7, ctf-4, fbxb-108, M163.8, Y51H7C.15, pri-2, fbxb-107, sgo-1, mcm-2, fbxa-103, W08F4.13, C12D5.4, Y17G9B.11, M01D1.12, rbm-3.1, ify-1, fbxb-8, C08F1.10, orc-3, Y82E9BR.1, lbp-1, F34D6.1, C33E10.1,
rbm-3.2, cav-1, kle-2, clec-266, fbxb-7, cdt-1, sdz-5, F15A4.2, Y23H5A.2, dgn-1, sto-1, Y116F11A.1, div-1, Y71F9AL.7, M03B6.4, fbxc-20, F55C9.14, T19H12.2, F10C1.9, T24B8.3, smo-1, pif-1, kvs-2, srt-42, fbxb-15,
hlh-16, knl-2, Y46G5A.8, sdz-4, dsl-2, rpa-2, C52A10.3, erh-2, C06E1.1, cpf-1, Y27F2A.8, gmn-1, his-3, arrd-1, ced-8, F33H2.3, vrk-1, F29G9.1, lelo-4, K04G2.10, zig-4, T03F1.6, lig-1, rnst-2, srt-41,
ztf-11, lelo-3, Y71F9AL.6, rfc-3, chk-1, hcp-4, fbxb-60, tim-1, dmd-5, rfc-4, fbxl-5, cdk-2, fbxb-26, W04A8.3, Y75B8A.18, sdz-28, fbxb-54, unc-84, acs-2, bmk-1, ced-11, atz-1, tyms-1, hlh-14, toe-2,
top-2, skr-21, C03C10.5, ctf-8, Y94H6A.3, fbxb-45, cht-1, B0281.5, fbxb-25, fbxb-66, zen-4, gmap-1, citk-2, cutl-20, T05D4.2, sas-7, Y47D3A.1, F39F10.4, K01A6.5, Y37E3.30, T19C3.5, unc-39, F36H5.13, fbxb-52, Y69A2AR.28,
pcn-1, hcp-6, orc-1, fbxb-1, T25E12.6, T27F6.10, isw-1, fbxb-88, T24C4.2, fbxb-11, hcp-2, srx-50, her-1, trr-1, fbxb-72, K02B12.2, hil-2, fbxb-37, cdk-1, cye-1, lin-32, Y41D4A.3, tost-1

Genes expressed here: enriched, WBPaper00061651 (167):
acl-12, arl-3, B0205.13, B0205.14, B0495.9, bbs-5, bbs-8, C01G12.7, C01H6.3, C02H6.3, C13G3.1, C15C7.4, C18D4.6, C18H7.12, C18H7.6, C29F4.3, C30F2.2, C30F8.3, C32D5.7, C33A12.4, C33B4.4, C34B4.5, C35E7.11, C49G7.10, ceph-41,
che-13, cwp-5, cyp-33C8, cyp-36A1, dhhc-11, dhs-9, dmd-6, dyf-6, E02A10.3, eat-4, EGAP5.1, F09E10.5, F13H10.6, F14D7.12, F15A4.5, F20G2.6, F21C10.3, F36D1.12, F38B7.11, F38B7.3, F42E11.3, F44G4.7, F47B10.3, F49E12.7, F49E12.8,
F49E8.6, F54E2.5, F57B1.1, F57B1.9, F58B4.6, fkh-8, flp-25, flp-4, glb-27, gpc-1, gst-5, H41C03.2, hlh-2, hlh-4, ift-20, ifta-2, ins-14, irg-2, K04D7.6, K07C11.10, kcnl-4, kvs-4, lin-11, lurp-2, lurp-3,
lurp-4, M04D8.7, melo-1, mks-2, mksr-2, nhr-105, nhr-158, nhr-188, nhr-258, nhr-6, nlp-14, nlp-60, nlp-61, nlp-63, nlp-7, nlp-8, npr-21, npr-26, nssp-16, nssp-25, nssp-49, nssp-58, nssp-62, nssp-63, nssp-66,
nssp-81, nssp-86, nssp-88, odr-4, osm-5, pgal-1, ptb-1, R02F11.11, R02F11.2, R05G6.1, R102.2, R11D1.7, rbg-2, rfip-1, rgs-2, rgs-3, sdz-24, snet-1, spi-3, sre-1, srh-131, srh-150, srh-204, srh-230, srh-255,
sri-43, sri-45, srlf-14, srlf-33, srp-6, srz-3, srz-4, srz-68, T01A4.9, T01C8.3, T02G5.3, T05G5.5, T09B9.3, T19D12.6, tmem-218, unc-54, unc-86, W05F2.7, wdr-54, xbx-3, xbx-9, Y102A11A.9, Y17D7B.10, Y22D7AL.16, Y37A1B.7,
Y37F4.1, Y38H6C.24, Y41C4A.17, Y55F3BL.6, Y73B6BL.27, Y9C2UA.1, Y9D1A.2, ZC132.11, ZC132.3, ZC132.9, ZC581.9, zchc-1A, zig-3, ZK380.6, ZK384.7, ZK418.10, znf-474

Identifier: WBbt:0005661
Parent terms: is a amphid neuron; is a chemosensory neuron
Child terms with annotated genes: ADLR (462); ADLL (573)
